# Kaufman oculocerebrofacial syndrome

Organism: Homo sapiens
Source: Alliance of Genome Resources disease annotations
Evidence codes: IAGP association of genotype and phenotype; IEA electronic annotation

A syndromic intellectual disability characterized by developmental delay, growth retardation with a small head circumference, facial dysmorphisms, and low cholesterol levels that has material basis in homozygous or compound heterozygous mutation in the UBE3B gene on chromosome 12q24.11.

Associated genes (1):
- UBE3B (ubiquitin protein ligase E3B): implicated, IAGP | implicated via orthology, IEA based on Ube3b (Mmu)

Identifier: DOID:0111456
Synonyms: blepharophimosis-ptosis-intellectual disability syndrome; blepharophimosis-ptosis-mental retardation syndrome; BPIDS; BPID syndrome; KOS; oculocerebrofacial syndrome, Kaufman type
Parent terms: is a autosomal recessive disease; is a syndromic intellectual disability; is a blepharophimosis; is a microcephaly; is a syndrome; is a Facies; is a Congenital Limb Deformities
